microRNA set: cuticular plate (GO:0032437)
Species: Mus musculus
Database: miEAA, GO Annotations indirect mature

microRNAs (20):
mmu-miR-1264-3p, mmu-miR-677-5p, mmu-miR-466i-3p, mmu-miR-3470a, mmu-miR-15a-5p, mmu-miR-1971, mmu-miR-9-5p, mmu-miR-541-5p, mmu-miR-362-3p, mmu-miR-340-5p, mmu-miR-675-3p, mmu-miR-466m-3p, mmu-miR-144-3p, mmu-miR-329-3p, mmu-miR-3110-5p, mmu-miR-466f-3p, mmu-miR-383-5p, mmu-miR-466o-3p, mmu-miR-1981-5p, mmu-miR-5125
